Penaeus merguiensis: curated Gene Ontology annotations
Source: UniProt-GOA
Evidence codes: IDA direct assay; IEP expression pattern; ISS sequence or structural similarity

defense response to Gram-negative bacterium (biological process, GO:0050829)
- C1IIX1 (Lysozyme C): involved in, IDA PMID:18798009

defense response to Gram-positive bacterium (biological process, GO:0050830)
- C1IIX1: involved in, IDA PMID:18798009

lipid storage (biological process, GO:0019915)
- Q6RG02 (Vitellogenin): involved in, IDA PMID:16289995

oogenesis (biological process, GO:0048477)
- Q6RG02: involved in, IEP PMID:16289995

lysozyme activity (molecular function, GO:0003796)
- C1IIX1: enables, ISS

extracellular region (cellular component, GO:0005576)
- B3EWG1 (Red pigment-concentrating hormone): located in, ISS
- C1IIX1: located in, ISS
